combined oxidative phosphorylation deficiency 44
Rattus norvegicus, Rat Genome Database disease ontology annotations

A combined oxidative phosphorylation deficiency that has material basis in homozygous or compound heterozygous mutation in the FASTKD2 gene on chromosome 2q33.

Identifier: DOID:0070424
Synonyms: COXPD44; FASTKD2-related condition
Parent terms: is a autosomal recessive disease; is a combined oxidative phosphorylation deficiency
Evidence codes: ISO sequence orthology

Genes annotated directly (1):
- Fastkd2 (FAST kinase domains 2): ISO from OMIM; ISO from ClinVar PMID:18771761
